Organism: Rattus norvegicus
Source: Gene Ontology annotations
Aspect: biological process
Evidence codes: ISO sequence orthology

Genes annotated directly (2):
- Shh (sonic hedgehog signaling molecule): acts upstream of or within, ISO
- Notch1 (notch receptor 1): acts upstream of or within, ISO

Further genes annotated to more specific terms (9):
- Apc (APC regulator of WNT signaling pathway)
- Ar (androgen receptor)
- Cdkn1b (cyclin-dependent kinase inhibitor 1B)
- Ctnnb1 (catenin beta 1)
- Eaf2 (ELL associated factor 2)
- Nkx3-1 (NK3 homeobox 1)
- Serpinf1 (serpin family F member 1)
- Stk11 (serine/threonine kinase 11)
- Wdr77 (WD repeat domain 77)

GO term: regulation of epithelial cell proliferation involved in prostate gland development
Any process that modulates the rate, frequency or extent of epithelial cell proliferation that contributes to the progression of the prostate gland over time.
Identifier: GO:0060768
Parent terms: is a regulation of epithelial cell proliferation
Regulates: regulates epithelial cell proliferation involved in prostate gland development
Child terms with annotated genes: positive regulation of epithelial cell proliferation involved in prostate gland development (3); negative regulation of epithelial cell proliferation involved in prostate gland development (7)
